GO term: ascospore-type prospore assembly
Species: Saccharomyces cerevisiae S288C
Database: Gene Ontology annotations
Description: During ascospore formation, the process in which each haploid nucleus becomes encapsulated by a double membrane.
Identifier: GO:0031321
Synonyms: ascospore-type prospore formation
Parent terms: is a developmental process involved in reproduction; is a cellular component assembly involved in morphogenesis; is a meiotic cell cycle process; part of ascospore formation
Child terms with annotated genes: ascospore-type prospore membrane formation (17)
Aspect: biological process
Evidence codes: IEA electronic annotation; IGI genetic interaction; IMP mutant phenotype; NAS non-traceable author statement

Genes annotated directly (8):
- MSS4 (1-phosphatidylinositol-4-phosphate 5-kinase): involved in, IGI with SSO1 PMID:19502581
- SEC4 (Rab family GTPase SEC4): involved in, IMP PMID:9425151
- SNC1 (SNAP receptor SNC1): involved in, NAS PMID:19064671
- SNC2 (SNAP receptor SNC2): involved in, NAS PMID:19064671
- SPO14 (phospholipase D): involved in, IMP PMID:16554438
- SPO20 (Spo20p): involved in, NAS PMID:19064671; IMP PMID:9425151
- SSO1 (syntaxin): involved in, IMP PMID:16554438; NAS PMID:19064671; IGI with MSS4 PMID:19502581; IGI with SSO2 PMID:19502581; 2 more
- SSO2 (syntaxin): involved in, IGI with SSO1 PMID:19502581; IEA

Complexes and other annotated entities (2):
- Vesicular SNARE complex SSO1-SPO20-SNC1: involved in, NAS PMID:19064671
- Vesicular SNARE complex SSO1-SPO20-SNC2: involved in, NAS PMID:19064671

Further genes annotated to more specific terms (17):
ADY3, ATG26, CWP1, GIP1, MPC54, MSO1, SEC2, SMA1, SMA2, SPO1, SPO19, SPO21, SPO71, SPO73, SSP1, VPS13, YSW1
